Organism: Homo sapiens
Source: Harmonizome dataset Reactome Pathways
Set type: pathway
Association: protein-pathway associations from curated pathways
Measurement: association by literature curation

Genes (16):
ACTN1 ARHGEF6 FBLIM1 FERMT2 FLNA FLNC ILK ITGB1 LIMS1 LIMS2 PARVA PARVB PXN RSU1 TESK1 VASP

Set: Cell-extracellular matrix interactions
Link: http://www.reactome.org/PathwayBrowser/#/R-HSA-446353
